male germ cell nucleus
Homo sapiens, Harmonizome dataset GO Cellular Component Annotations

The nucleus of a male germ cell, a reproductive cell in males. (Gene Ontology, GO_0001673)

Link: http://amigo.geneontology.org/amigo/term/GO:0001673
Set type: cellular component
Association: gene-cellular component associations from curated gene annotations
Measurement: association by literature curation

Genes (17):
- TCFL5 (transcription factor like 5)
- TERF2 (telomeric repeat binding factor 2)
- TNP2 (transition protein 2)
- H2AX (H2A.X variant histone)
- SYCP1 (synaptonemal complex protein 1)
- MLH1 (mutL homolog 1)
- BLM (BLM RecQ like helicase)
- HSPA2 (heat shock protein family A (Hsp70) member 2)
- MLH3 (mutL homolog 3)
- TOPBP1 (DNA topoisomerase II binding protein 1)
- ACTL7A (actin like 7A)
- ACTRT3 (actin related protein T3)
- KIF6 (kinesin family member 6)
- TNP1 (transition protein 1)
- RPA1 (replication protein A1)
- REC8 (REC8 meiotic cohesin complex component)
- TRIP13 (thyroid hormone receptor interactor 13)
